Transcription factor: Sfmbt1 (Scm-like with four mbt domains 1)
Species: Mus musculus
Database: TransmiR v3, ChIP-seq

Level 1: binding at a predicted promoter (3):
mmu-mir-5119 mmu-mir-7666 mmu-mir-101c

Level 2: binding at a promoter supported by high-throughput data (1):
mmu-mir-686
